Organism: Homo sapiens
Source: ChEA3, GTEx co-expression library
Content: the 300 genes whose expression follows the factor's most closely across GTEx samples

Co-expressed genes (300):
DNAJC18, PAFAH1B1, SRSF12, GRIK5, ZFHX2, TDRKH, TLCD3B, TRIM37, FAM135B, DZIP3, TTBK2, POMT1, CCDC181, PNMA1, DDX25, MIR9-3HG, MORF4L1, SENP2, DCTN1, TCEA2, ZNF569, BSCL2, TCEAL5, DNAJC27, KLHDC3,
KLC2, ABCB9, DPY19L2P4, TDRD6, TSPYL5, PIP5K1C, SSX2IP, SUGP2, FRS3, RPS6KL1, ANKRD19P, ICA1L, MPP2, ERICH3, FAM216A, GNL1, CNNM1, CFAP36, LINC02693, IFT38, FAM133A, MTMR9, SCNN1D, DZIP1, ANKRD13B,
NOL4, ABCA17P, ASIC3, TRIM17, CPEB1, KPNA5, LNP1, ZNF821, DDX24, MCMDC2, KLHDC9, MROH8, PARD6A, AMZ2P1, DHX30, GRK4, KHDRBS3, NUDT11, COPRS, CACNA1B, FAM184A, CATSPER2, EVI5L, PGP, CCDC92,
ULK2, CDKL2, RNFT2, TSPYL2, IQCE, L3MBTL1, CYP51A1-AS1, CCDC180, FAM153CP, AP2B1, APPBP2, TSNAXIP1, LIN28B, ARHGEF11, ZNF571-AS1, AZIN2, BBS5, APRT, SYCE1, NME5, SRPK2, USP11, IGDCC3, ARHGAP33, PTDSS2,
ATP8A2, PLD6, ZNF667-AS1, SIK3, APH1A, ZNF415, AMH, DOC2A, ARHGAP35, MFF, STPG1, SLC41A3, OSCP1, AHI1, PIAS2, DNM1L, ZNF233, MVB12A, SLC4A8, KIF3A, MYT1L-AS1, ILDR2, NUDT10, SPATA7, UNC79,
DNAL1, CIBAR1, TCEAL6, SEC61A2, HIPK4, FAM169A, KCTD13, SLC10A7, SYNJ1, PRRC2A, ABCG4, AMZ2, BSN-DT, PNMA8A, MAP6, GPBP1, ZNF709, CDKL3, ZFP28, FAM241B, RFX4, CFAP298, CALM2, PPM1E, LRRC37A3,
CSMD1, TRADD, KCTD2, NEK4, HLTF, ELF1, UNC80, FBXO15, MIMT1, RUSC2, HDGFL3, LMLN, RETREG2, PODXL2, DERA, FAM161B, TNKS, CLCN6, LRRC73, EIF4G3, ZFR2, CABLES2, PLCH1, RTL5, CIC,
ZNF385C, IFT22, NMNAT2, SCAND3, WDR97, AP3B2, SLC25A41, PDXK, ANKRD30BL, LZTFL1, BTRC, TBPL1, WASF1, TMX4, AP3M2, ANKRD42, EZHIP, GRID2, ZNF583, SPTAN1, CAMTA1, ZNF177, C16orf86, CHD5, MAPRE3,
PSME1, FAM228B, PELP1, NDRG3, OPRM1, CELSR3, PPCS, FAM181A, BRD8, AARSD1, C1orf146, PRR19, APEX2, MOK, IFT46, MADD, PAQR3, LINC02125, MARK1, KIFAP3, PPIL6, RADIL, DISP3, YPEL1, KASH5,
WDR48, ZNF610, IFT172, ZNF653, POMT2, VAMP8, DENND5B, DYNC2I1, BTBD8, STAT6, GDPD1, NKIRAS1, SUPT5H, C3orf18, ISLR2, BSN, NYAP1, CPT1C, AK9, TERF2IP, GPR137, APBB1, SNAP91, VPS25, CDH18,
OTUD3, CAPRIN2, NRIP3, ABHD8, OTUD7A, ACSL6, TNRC6C, SLX4, SBF1, MAGEH1, TMEM179B, GDI1, GAS2L1P2, KCNQ2, DOCK3, ANKRD45, TCEAL2, CDYL2, EID2B, UPF3A, UBTD2, NBEA, HIRIP3, CPEB3, PJA1,
ANKRD54, FAM153B, SCN3A, ZNF25, CTSF, SPTBN4, OTUD6B-AS1, MAP1S, SYP-AS1, MSI1, GIT1, BMERB1, ARL6, RNPEP, MARCHF11, ATG13, CRMP1, IP6K1, ZNF607, GSTM3, SKP1, OS9, TOMM34, MAP7D2, ABHD14B

Transcription factor: CSRNP2 (cysteine and serine rich nuclear protein 2)
